# Cyclosporine Induced Nephrotoxicity

Organism: Homo sapiens
Source: Enrichr library Elsevier Pathway Collection
Set type: genes taking part in a curated pathway
Resource: http://www.transgene.ru/disease-pathways/

Genes (22):
EDN1, PPIA, PPID, AGT, NFKBIA, ACE, CCL2, ROCK1, PPIB, PLCB1, AKT1, REN, FKBP1A, GNAQ, MAPK14, NOS2, BRAF, SPP1, PTGS2, SLC12A1, TGFB1, AGTR1
